Organism: Homo sapiens
Source: Harmonizome dataset GeneSigDB Published Gene Signatures
Set type: PubMedID
Association: gene-PubMedID associations by PubMedID of publication reporting gene signature
Measurement: association by data aggregation

Genes (16):
- BLMH (bleomycin hydrolase)
- CALM3 (calmodulin 3)
- DKK1 (dickkopf Wnt signaling pathway inhibitor 1)
- FEN1 (flap structure-specific endonuclease 1)
- GUK1 (guanylate kinase 1)
- NDUFAF2 (NADH:ubiquinone oxidoreductase complex assembly factor 2)
- NIT2 (nitrilase family member 2)
- NUP160 (nucleoporin 160)
- PRDX6 (peroxiredoxin 6)
- REPIN1 (replication initiator 1)
- RPIA (ribose 5-phosphate isomerase A)
- SPTAN1 (spectrin alpha, non-erythrocytic 1)
- SRP9 (signal recognition particle 9)
- SSR2 (signal sequence receptor subunit 2)
- TFF3 (trefoil factor 3)
- TMUB1 (transmembrane and ubiquitin like domain containing 1)

Gene set: 15467184-Table2b
Study: PMID:15467184
Link: http://genesigdb.org/genesigdb/signaturedetail.jsp?signatureId=15467184-Table2b
